PD084617
Homo sapiens, Probes & Drugs

Targets (12):
- PRKCA (protein kinase C alpha): biochemical pActivity 5.52
- PRKCI (protein kinase C iota): biochemical pActivity 5.52
- PRKCD (protein kinase C delta): biochemical pActivity 5.52
- PRKCZ (protein kinase C zeta): biochemical pActivity 5.52
- PRKCQ (protein kinase C theta): biochemical pActivity 5.52
- PRKCG (protein kinase C gamma): biochemical pActivity 5.52
- PRKD1 (protein kinase D1): biochemical pActivity 5.52
- PRKCE (protein kinase C epsilon): biochemical pActivity 5.52
- TOP1 (DNA topoisomerase I): biochemical pActivity 7.6
- PRKD3 (protein kinase D3): biochemical pActivity 5.52
- PRKCH (protein kinase C eta): biochemical pActivity 5.52
- PRKCB (protein kinase C beta): biochemical pActivity 5.52
